GO term: phagophore assembly site
Species: Mus musculus
Database: Gene Ontology annotations
Description: Punctate structures proximal to the endoplasmic reticulum which are the sites where the Atg machinery assembles upon autophagy induction.
Identifier: GO:0000407
Synonyms: PAS
Parent terms: is a cellular anatomical structure; part of cytoplasm
Child terms with annotated genes: phagophore assembly site membrane (22)
Aspect: cellular component
Evidence codes: IBA biological aspect of ancestor; IDA direct assay; IEA electronic annotation; ISO sequence orthology; ISS sequence or structural similarity

Genes annotated directly (15):
- Atg101 (autophagy related 101): is active in, IBA | located in, IDA PMID:18936157; ISS; IEA; ISO
- Atg13 (autophagy related 13): is active in, IBA | located in, IDA PMID:18936157; IDA PMID:19211835; IDA PMID:19258318; IEA; 1 more
- Atg14 (autophagy related 14): is active in, IEA; ISO
- Atg7 (autophagy related 7): is active in, IBA; IEA; ISO | located in, IEA
- Atg9a (autophagy related 9A): is active in, IBA | located in, ISO; IEA
- Bcas3 (BCAS3 microtubule associated cell migration factor): is active in, IBA | located in, ISS; IEA; ISO
- Nbr1 (NBR1, autophagy cargo receptor): located in, IDA (part of fibroblast) PMID:21220506
- Rb1cc1 (RB1-inducible coiled-coil 1): is active in, ISO | located in, IDA PMID:18936157; IDA PMID:19258318; IEA; ISO
- Sqstm1 (sequestosome 1): located in, IDA (part of fibroblast) PMID:21220506; ISS; IEA; ISO
- Stx12 (syntaxin 12): located in, IEA; ISO
- Ulk1 (unc-51 like kinase 1): is active in, IBA | located in, IDA PMID:18936157; IDA PMID:19258318; IDA PMID:21220506; IEA; 1 more
- Vmp1 (vacuole membrane protein 1): located in, IDA (part of fibroblast) PMID:21220506
- Wipi1 (WD repeat domain, phosphoinositide interacting 1): is active in, ISO | located in, IDA PMID:24098492; ISO; IEA
- Wipi2 (WD repeat domain, phosphoinositide interacting 2): located in, IDA PMID:24954904; ISO
- Zfyve1 (zinc finger, FYVE domain containing 1): located in, ISS; IEA; ISO; ISO PMID:23455425

Genes annotated directly: located in, ISS; IEA; ISO (4):
- Wdr45b (WD repeat domain 45B)
- Tax1bp1 (Tax1 (human T cell leukemia virus type I) binding protein 1)
- Phaf1 (phagosome assembly factor 1)
- Wdr45 (WD repeat domain 45)

Genes annotated directly: is active in, IBA (11):
Ulk2 Snx30 Becn2 Atg9b Atg2b Atg2a Pik3c3 Becn1 Snx7 Ulk3 Atg3

Complexes and other annotated entities (1):
- ULK1-ATG13-RB1CC1-ATG101 autophagy initiation complex: located in, IDA PMID:18936157

Further genes annotated to more specific terms (8):
Atg12, Atg16l1, Atg16l2, Atg5, Rab1b, Rab33b, Rab7, Stbd1
